Gene list: regulation of immunoglobulin production
Species: Homo sapiens
Database: Harmonizome dataset GO Biological Process Annotations 2023
Description: Any process that modulates the frequency, rate, or extent of immunoglobulin production. (Gene Ontology, GO_0002637)
Link: http://amigo.geneontology.org/amigo/term/GO_0002637
Set type: biological process
Association: gene-biological process associations from curated gene annotations
Measurement: association by literature curation

Genes (28):
- CD22 (CD22 molecule)
- CD86 (CD86 molecule)
- CLCF1 (cardiotrophin like cytokine factor 1)
- CR1 (complement C3b/C4b receptor 1 (Knops blood group))
- DNAJB9 (DnaJ heat shock protein family (Hsp40) member B9)
- EPHB2 (EPH receptor B2)
- FCGR2B (Fc gamma receptor IIb)
- FCRL3 (Fc receptor like 3)
- GPI (glucose-6-phosphate isomerase)
- HLA-E (major histocompatibility complex, class I, E)
- IL10 (interleukin 10)
- IL2 (interleukin 2)
- IL21 (interleukin 21)
- IL4 (interleukin 4)
- IL6 (interleukin 6)
- MZB1 (marginal zone B and B1 cell specific protein)
- PHB1 (prohibitin 1)
- PHB2 (prohibitin 2)
- POLR2D (RNA polymerase II subunit D)
- PTPRC (protein tyrosine phosphatase receptor type C)
- SASH3 (SAM and SH3 domain containing 3)
- STX4 (syntaxin 4)
- SUPT6H (SPT6 homolog, histone chaperone and transcription elongation factor)
- TLR9 (toll like receptor 9)
- TNFRSF4 (TNF receptor superfamily member 4)
- TNFSF4 (TNF superfamily member 4)
- VAMP3 (vesicle associated membrane protein 3)
- XBP1 (X-box binding protein 1)
